Organism: Sus scrofa
Source: Gene Ontology annotations
Aspect: molecular function
Evidence codes: IBA biological aspect of ancestor; IDA direct assay; IEA electronic annotation; ISS sequence or structural similarity

Genes annotated directly (4):
- ENG (endoglin): enables, IDA PMID:8294451; IEA
- TGFBR2: enables, IBA
- TGFB1: enables, ISS; IEA
- TGFB3: enables, ISS; IEA

Genes annotated directly: enables, IEA (5):
SNX6, SMAD6, FERMT2, SMAD2, SMAD7

GO term: type I transforming growth factor beta receptor binding
Binding to a type I transforming growth factor beta receptor.
Identifier: GO:0034713
Synonyms: TGF-beta type I binding; transforming growth factor beta receptor type I binding; type I TGF-beta binding
Parent terms: is a transforming growth factor beta receptor binding
